# myeloid dendritic cell differentiation

Organism: Xenopus laevis
Source: Gene Ontology annotations
Aspect: biological process
Evidence codes: ISS sequence or structural similarity

The process in which a monocyte acquires the specialized features of a dendritic cell, an immunocompetent cell of the lymphoid and hemopoietic systems and skin.

Genes annotated directly (1):
- batf.L (basic leucine zipper transcription factor, ATF-like L homeolog): acts upstream of or within, ISS

Identifier: GO:0043011
Parent terms: is a myeloid dendritic cell activation; is a myeloid leukocyte differentiation; is a dendritic cell differentiation
